Gene set: TPK1
Organism: Saccharomyces cerevisiae
Source: YeastEnrichr library PPI Hubs BioGRID 2018
Set type: interaction partners of the named gene

Genes (308):
KIN1 YML045W-A AIM3 NOB1 GPH1 UBP6 WHI3 YRR1 SUI2 STF2 AVT1 DRS1 TIP41 BAG7 SPT16 MCM3 TCP1 ISF1 YGR038C-A GSY2 FRA1 PHR1 HOS4 PRS1 FOX2
SSF2 IDS2 TMA22 CCR4 RNY1 ESBP6 ECM3 SPC42 ICP55 SNX41 BSP1 HBS1 ORM2 PKH1 TLG1 LHP1 ARP8 SMX2 RPB10 RPB3 SYF2 RAS2 UBP9 CDC19 MIC26
ARO3 UBP7 PAH1 CST26 CPR6 GAL83 PUF4 ABP140 CRZ1 LCL1 LCP5 CYC7 GIP2 SSD1 BOI2 RSP5 YPL257W-A NTH1 MSS4 FET4 RPL8A TOM70 ALR1 RIM4 HUR1
NSR1 SER33 RDS2 RPB4 CAT5 BUG1 GCD11 NGL3 URN1 CKI1 EDC3 HAS1 SUI3 YGR130C CHA4 TLG2 RPB11 NUP53 BBC1 GSF2 TPO1 EAF7 PGM1 NEJ1 SIP5
STB3 ATG21 ADD37 STR3 YAP6 WHI5 UBX4 RRP5 UTP7 RPO21 DPS1 YGR210C YDR239C DIA1 PHO13 TFG1 SDS22 RPB7 LAF1 YGR266W ERG20 PIB2 SMD2 HCA4 GZF3
PFK2 BUD6 RPN2 GIC2 BUD27 CTI6 SYG1 SAS10 NOP53 RGA2 IVY1 ARL1 SUP35 BET3 VPS13 GPB2 RGC1 GLO3 ZRG17 UBP10 ALR2 DEG1 HOM2 PTH2 ARE2
CNS1 HSP82 ARC1 NNK1 GRX4 BOI1 SEC2 TRM1 BLI1 YBL055C CMS1 TPK2 ISW1 RKM4 CWC25 ALY1 ADD66 PHO91 PHO4 VHS2 HBT1 APL4 PRE9 MET12 SRP1
IRA2 RPL40B LEO1 DPH2 YPT35 SRP101 AVT4 YPL077C MGA1 GYP1 SIS1 RMD1 ELF1 YPK3 OSH3 RTK1 NAP1 DGR2 TOM22 PGA2 YHR214C-C BUD3 CDC20 DBP2 FOL2
BCY1 PRR1 CYC3 SKG1 DON1 AZF1 OTU2 YIG1 HSV2 PKP2 YPT53 SKO1 PXL1 FZF1 UME6 PEF1 APM2 UBP15 TAG1 POX1 SPT5 TPK3 CDC25 TOM71 YAK1
YPR137C-A YJL070C PYK2 SCP160 SDO1 RGM1 DST1 MPD1 YLR345W PDS1 NTR2 NPY1 NVJ2 RIM15 LFT1 YMR099C STM1 TOM40 YJL218W IGD1 NMD4 IRC5 BFR1 PFK26 IPI3
FPS1 RRP15 SLZ1 JJJ1 IGO1 SSO1 FMP16 PAT1 LRS4 YHB1 MNR2 MLF3 RBP95 DOT6 SET5 RNH70 HSP60 RUD3 TPK1 MAF1 SMY1 ENT4 RPB2 ICS2 MSD1
HCR1 SAT4 UTR1 ALY2 VIP1 CYK3 YLR410W-A RGT1 HRI1 CAF20 MAP1 YMR196W SOL2 ENT5 LAP2 NAB2 MBR1 LAC1 MGL2 ORM1 MCM4 RGD3 BNI5 MSN4 TEF2
BDF2 YER010C SKT5 SHP1 AVT3 SHE3 VHS3 NBA1
